gen1
Homo sapiens, Harmonizome dataset GeneRIF Biological Term Annotations

GEN1 Holliday junction 5' flap endonuclease.  (NCBI Entrez Gene Database, 348654)

Set type: biological term
Association: gene-biological term associations from literature-supported statements describing functions of genes
Measurement: association by literature curation

Genes (8):
GEN1, RAD51C, SLX1A, MUS81, EME1, RAD51B, XRCC3, SLX4
